# glutathione transmembrane import into vacuole

Organism: Candida dubliniensis CD36
Source: Gene Ontology annotations
Aspect: biological process
Evidence codes: IEA electronic annotation

The directed movement of glutathione into the vacuole across the vacuolar membrane.

Genes annotated directly (1):
- YCF1 (ATP-binding cassette glutathione S-conjugate transporter): acts upstream of or within, IEA

Identifier: GO:0071996
Synonyms: glutathione transport into vacuole
Parent terms: is a vacuolar transmembrane transport; is a glutathione transmembrane transport
